Organism: Homo sapiens
Source: Enrichr library Orphanet Augmented 2021
Set type: genes associated with a disease
Resource: http://www.orphadata.org/

Genes (102):
- ABCE1 (ATP binding cassette subfamily E member 1)
- ANAPC1 (anaphase promoting complex subunit 1)
- AQR (aquarius intron-binding spliceosomal factor)
- ARHGAP11A (Rho GTPase activating protein 11A)
- ARL5B (ARF like GTPase 5B)
- ASCC3 (activating signal cointegrator 1 complex subunit 3)
- BCLAF1 (BCL2 associated transcription factor 1)
- CAND1 (cullin associated and neddylation dissociated 1)
- CCNJ (cyclin J)
- CCNT1 (cyclin T1)
- CENPI (centromere protein I)
- CHML (CHM like Rab escort protein)
- CIP2A (cellular inhibitor of PP2A)
- CKAP2 (cytoskeleton associated protein 2)
- CTDSPL2 (CTD small phosphatase like 2)
- DDX21 (DExD-box helicase 21)
- DESI2 (desumoylating isopeptidase 2)
- DHX15 (DEAH-box helicase 15)
- DHX9 (DExH-box helicase 9)
- DIS3 (DIS3 exosome endoribonuclease and 3'-5' exoribonuclease)
- DNA2 (DNA replication helicase/nuclease 2)
- E2F7 (E2F transcription factor 7)
- ECT2 (epithelial cell transforming 2)
- EIF3A (eukaryotic translation initiation factor 3 subunit A)
- ERCC6L (ERCC excision repair 6 like DNA helicase)
- FANCM (FA complementation group M)
- G2E3 (G2/M-phase specific E3 ubiquitin protein ligase)
- G3BP1 (G3BP stress granule assembly factor 1)
- GSTCD (glutathione S-transferase C-terminal domain containing)
- GTF3C4 (general transcription factor IIIC subunit 4)
- GXYLT1 (glucoside xylosyltransferase 1)
- HAUS6 (HAUS augmin like complex subunit 6)
- HEATR1 (HEAT repeat containing 1)
- HELLS (helicase, lymphoid specific)
- HMGA2 (high mobility group AT-hook 2)
- IGF2BP3 (insulin like growth factor 2 mRNA binding protein 3)
- INTS2 (integrator complex subunit 2)
- IREB2 (iron responsive element binding protein 2)
- KIF11 (kinesin family member 11)
- KIF18A (kinesin family member 18A)
- KIF20B (kinesin family member 20B)
- KNL1 (kinetochore scaffold 1)
- LEMD3 (LEM domain containing 3)
- MCM8 (minichromosome maintenance 8 homologous recombination repair factor)
- MIB1 (MIB E3 ubiquitin protein ligase 1)
- MIER3 (MIER family member 3)
- MMS22L (MMS22 like, DNA repair protein)
- MSH6 (mutS homolog 6)
- MTBP (MDM2 binding protein)
- NAA15 (N-alpha-acetyltransferase 15, NatA auxiliary subunit)
- NAA25 (N-alpha-acetyltransferase 25, NatB auxiliary subunit)
- NCBP1 (nuclear cap binding protein subunit 1)
- NUFIP2 (nuclear FMR1 interacting protein 2)
- NUP107 (nucleoporin 107)
- NUP153 (nucleoporin 153)
- NUP155 (nucleoporin 155)
- NUP205 (nucleoporin 205)
- NUP58 (nucleoporin 58)
- PANK3 (pantothenate kinase 3)
- PAQR3 (progestin and adipoQ receptor family member 3)
- PHF6 (PHD finger protein 6)
- PPAT (phosphoribosyl pyrophosphate amidotransferase)
- PRKCI (protein kinase C iota)
- PRKDC (protein kinase, DNA-activated, catalytic subunit)
- PRPF40A (pre-mRNA processing factor 40A)
- QSER1 (glutamine and serine rich 1)
- RBM12 (RNA binding motif protein 12)
- RBM12B (RNA binding motif protein 12B)
- RFWD3 (ring finger and WD repeat domain 3)
- RIF1 (replication timing regulatory factor 1)
- RPSAP52 (ribosomal protein SA pseudogene 52)
- SACS (sacsin molecular chaperone)
- SGO2 (shugoshin 2)
- SLC39A10 (solute carrier family 39 member 10)
- SLC4A7 (solute carrier family 4 member 7)
- SMARCA5 (SNF2 related chromatin remodeling ATPase 5)
- SMARCAD1 (SNF2 related chromatin remodeling ATPase with DExD box 1)
- SMARCC1 (SWI/SNF related BAF chromatin remodeling complex subunit C1)
- STIL (STIL centriolar assembly protein)
- SUCO (SUN domain containing ossification factor)
- SUPT16H (SPT16 homolog, facilitates chromatin remodeling subunit)
- TAF1B (TATA-box binding protein associated factor, RNA polymerase I subunit B)
- TAF2 (TATA-box binding protein associated factor 2)
- TASOR2 (transcription activation suppressor family member 2)
- TEX10 (testis expressed 10)
- TNPO1 (transportin 1)
- U2SURP (U2 snRNP associated SURP domain containing)
- UBA6 (ubiquitin like modifier activating enzyme 6)
- UTP20 (UTP20 small subunit processome component)
- WAPL (WAPL cohesin release factor)
- WDHD1 (WD repeat and HMG-box DNA binding protein 1)
- WDR36 (WD repeat domain 36)
- WDR43 (WD repeat domain 43)
- WRN (WRN RecQ like helicase)
- XPO1 (exportin 1)
- ZGRF1 (zinc finger GRF-type containing 1)
- ZMYM1 (zinc finger MYM-type containing 1)
- ZNF280C (zinc finger protein 280C)
- ZNF281 (zinc finger protein 281)
- ZNF286A (zinc finger protein 286A)
- ZNF644 (zinc finger protein 644)
- ZZZ3 (zinc finger ZZ-type containing 3)

Gene set: 12q14 microdeletion syndrome ORPHA:94063
